GO term: alcohol dehydrogenase (NAD+) activity
Species: Bos taurus
Database: Gene Ontology annotations
Description: Catalysis of the reaction: an alcohol + NAD+ = an aldehyde or ketone + NADH + H+.
Identifier: GO:0004022
Synonyms: aldo-keto reductase (NAD) activity
Parent terms: is a alcohol dehydrogenase [NAD(P)+] activity
Child terms with annotated genes: L-iditol 2-dehydrogenase (NAD+) activity (1); all-trans-retinol dehydrogenase (NAD+) activity (14); 11-cis-retinol dehydrogenase (NAD+) activity (1)
Aspect: molecular function
Evidence codes: IBA biological aspect of ancestor; IEA electronic annotation; ISS sequence or structural similarity

Genes annotated directly (4):
- ADH4 (alcohol dehydrogenase 4 (class II), pi polypeptide): enables, IBA
- ADH5 (alcohol dehydrogenase 5 (class III), chi polypeptide): enables, IEA; ISS; IBA
- ADHFE1 (alcohol dehydrogenase iron containing 1): enables, IEA; IBA
- DHRS9 (dehydrogenase/reductase 9): enables, ISS; IEA

Genes annotated directly: enables, IEA (6):
ADH1C ADH6 ADH7 HSD17B10 HSD17B6 RDH5

Further genes annotated to more specific terms (10):
A0A3Q1NIN1 DHRS3 DHRS7C RDH10 RDH12 RDH16 RDH8 SDR16C5 SDR9C7 SORD
